neurodevelopmental disorder with white matter abnormalities and gait disturbance
Rattus norvegicus, Rat Genome Database disease ontology annotations

An autosomal recessive intellectual developmental disorder characterized by macrocephaly, global developmental delay, impaired intellectual development, seizures, behavioral abnormalities, hypotonia, and gait disturbance that has material basis in homozygous or compound heterozygous mutation in the FAM177A1 gene on chromosome 14q13.

Identifier: DOID:0070820
Synonyms: NEDWMG
Parent terms: is a autosomal recessive intellectual developmental disorder; is a Neurologic Gait Disorders; is a Nervous System Malformations
Evidence codes: ISO sequence orthology

Genes annotated directly (1):
- Fam177a1 (family with sequence similarity 177, member A1): ISO from ClinVar; ISO from OMIM
